# ABCF1 K562

Organism: Homo sapiens
Source: ENCODE eCLIP, as collected in the RBP Gene Set Collection v1.0
Content: genes whose RNA carries reproducible eCLIP peaks of the protein in the named cell line

Bound RNAs (45):
ABO AGRN ARHGEF10 CBFA2T3 CCNY CEP295 CEP72 DVL1 EIF1AX FASTKD4 HIC2 HSPA9 IRF2BP2 KBTBD11-OT1 MIR17HG NOP58 PIAS4 PPAN PPAN-P2RY11 PUM1 RABL6 RILPL1 RNF149 RPL23A RPL7A
RPS12 SCARNA9 SNHG12 SNHG32 SNORD101 SNORD105B SNORD36C SNORD42B SNORD48 SNORD4A SNORD4B SNORD63 SNORD70 SNORD70B SNORD89 SNORD91B SNORD99 TNKS TNPO2 TSR1
